Gene set: Genes of Meiotic Recombination WP377
Species: Saccharomyces cerevisiae
Database: YeastEnrichr library WikiPathways 2018
Set type: genes taking part in a curated pathway

Genes (16):
RAD51 REC114 REC104 REC107 MEK1 HOP1 RAD52 MEI4 RAD55 SPO11 REC102 XRS2 MRE11 RAD50 RED1 RAD57
